# Auts2

Organism: Mus musculus
Source: miEAA, NPInter mature

microRNAs (11):
- mmu-miR-15a-3p
- mmu-miR-7229-5p
- mmu-miR-877-3p
- mmu-miR-719
- mmu-miR-200b-3p
- mmu-miR-802-5p
- mmu-miR-678
- mmu-miR-704
- mmu-miR-200a-3p
- mmu-miR-411-3p
- mmu-miR-200c-3p
